ZNF438 (zinc finger protein 438)
Homo sapiens, ChEA3 tissue library, colon

Content: genes co-expressed with the factor in samples of this tissue

Co-expressed genes (300):
C3orf86P, HRH2, NHSL2, LILRA5, ADGRG3, LILRB3, SIRPB2, FPR1, SIGLEC9, TNFRSF10C, LILRA6, FCGR1BP, IFITM2, CXCR1, TECPR2, CLEC2B, CLEC12B, NFAM1, TLR5, DYSF, FFAR2, LRRK2, FES, LILRB2, SH2D3C,
MNDA, P2RY13, HCK, SIRPB1, NOD2, NLRC4, TLR8, VNN2, NCF2, ROPN1L, CLEC4A, AC018755.18, IL17RA, AQP9, CASP4, CXCR2, SPI1, PLEKHO2, CLEC4D, ZNF467, GLT1D1, FCGR1A, APBB1IP, ITGAX, TLR2,
S100A9, SIGLEC5, GCA, NFE2, LLNLF-173C4.1, RASGRP4, SELL, STX11, ALPL, LRRC25, FGR, TMEM140, PPP1R18, PREX1, ADGRE1, LY96, FCGR3A, FOLR3, ARRB2, CREB5, PLEKHO1, GIMAP4, APOBEC3A, THEMIS2, OSCAR,
GLIPR2, GPR27, FAM157A, LST1, CSF3R, MMP25, PILRA, TREML2, LILRA1, CSF2RB, FFAR3, CPPED1, IQSEC1, NTNG2, LLNLF-173C4.2, LYN, TMEM71, FUT7, CYTH4, SP110, LRRC4, CMTM2, MYO1F, FCGR1CP, ITGB2,
CD300A, LILRA4, CR1, GMFG, JAML, FPR2, DPYD, RP4-576H24.2, JAZF1, PROK2, ZDHHC18, CCR1, LILRA2, ZYX, HK3, MOB3A, ALOX5, WAS, FMNL1, ADGRE3, RGS19, FRAT1, MCEMP1, ADAM8, ARHGAP25,
MAP3K3, CD300C, GPR65, RP4-669L17.8, CFP, PPM1F, DOK3, C19orf38, SRGN, STK10, SIGLEC14, AC079325.6, TREM1, MEGF9, ZNF671, GPSM3, PIK3CD, SELPLG, FLOT2, ITGAM, PHF21A, SNX20, FLI1, MEFV, CSTA,
SIRPD, RP11-229P13.27, NME8, BIN2, CLEC12A, VSIR, SLC11A1, INKA2, NCF1B, SLC12A6, RIPOR2, PTAFR, TGFB1, NCF4, FYB1, GBP5, SLC46A2, BCL6, LCP1, RP11-291L22.9, CLEC7A, RIN3, OR52K3P, RHOG, XKR8,
GIMAP6, FLT1P1, MRTFA, DPEP2, DENND5A, YPEL3, ANXA2R, NAMPTP1, NCF1, GIMAP1-GIMAP5, PSTPIP1, CD300E, DUX4L50, HCLS1, TMEM121B, BASP1, PRMT2IP, EVI2A, EVI2B, RARA, C5AR1, CALHM6, CDC42SE1, RASSF2, BTG1P1,
GAB3, RP11-34P13.15, MFNG, CARD17P, SLA, LAPTM5, RAC2, ACSL1, WIPF1, ARHGAP9, CEACAM4, FCN1, S100A8, ATG16L2, RP11-206L10.2, STAT5B, FGD3, ICAM3, NRROS, TNFRSF1B, GNAI2, PACS1, SNN, NCF1C, SLC25A37,
RASA3, ARHGDIB, GBGT1, ARAP1, RGS18, IFIT2, S1PR4, RP11-430K21.2, GNG2, PPM1M, SCARF1, HLA-E, PRAM1, ABTB1, RNASE2, PPP3CC, SSH2, PGLYRP1, ADGRE5, GYPC, IGSF6, FKBP15, RNF166, CARD8, LILRB1,
CX3CR1, ARHGAP30, HAL, NLRP1, STAT4, CTD-3088G3.8, MSN, FCGR3B, SLC22A4, LYL1, GPR42, CORO1A, PTPRC, SOFU1, RGS14, IFI16, LSP1, TAGAP, HHEX, LLNLF-176F2.1, KRT72, C16orf54, TRPV2, PLPPR2, OGFRL1,
CD300LB, GBP2, SNRK, DUSP22, PIK3R5, RP11-321E2.5, OLIG1, ST20, AGER, R3HDM4, GIMAP7, PLCB2, PRKCB, HLA-C, FAM231D, LAT2, TLR1, TNFAIP2, C11orf21, KLRC4-KLRK1, ADAMTSL4, TM6SF1, FAM78A, PPP1R3B, TREML3P
